Organism: Caenorhabditis elegans
Source: WormEnrichr library GO Molecular Function AutoRIF Predicted zscore
Set type: genes predicted for the term from their co-expression with genes already linked to it

Genes (200):
tom-1 madd-4 cab-1 pxl-1 K05F1.6 atln-2 dmsr-1 flp-9 cdka-1 unc-43 lim-9 mgl-2 nfki-1 cest-26 nep-26 npr-2 rimb-1 qui-1 syd-1 tent-5 amt-3 dgk-1 srsy-2 unc-79 kcnl-1
rga-6 snt-5 DH11.5 T13H5.1 xbx-5 shw-1 F19C6.3 nep-21 sbt-1 prhg-1 tax-6 clip-1 plc-1 ptl-1 dyn-1 abts-3 trk-1 lev-10 lin-18 pef-1 eat-4 cha-1 rgs-6 unc-73 klp-4
egl-2 ncx-4 dop-1 snt-4 nrsn-1 unc-14 ZK470.2 nhr-45 gpa-7 npr-28 cccp-1 ncr-1 pitp-1 frpr-5 F32B5.7 kcc-2 ncs-2 unc-103 camt-1 gbb-2 glb-24 lgc-56 egl-21 glc-3 clh-2
gpa-3 F54G2.1 jun-1 kcnl-2 ceh-18 lite-1 jip-1 dop-5 egl-19 ZC581.9 Y9C2UA.1 twk-17 dlk-1 jph-1 jnk-1 unc-13 gbb-1 unc-104 rpy-1 aex-3 unc-2 F32B5.6 unc-64 gfrl-1 kin-1
nssp-70 R05G6.10 ckr-2 igeg-1 H10E21.5 gar-2 lgc-39 cpna-5 cal-4 egl-8 nhr-1 mpz-1 lin-2 pghm-1 marc-5 C26D10.6 kin-29 nlp-14 cmk-1 slo-1 T28D6.5 sqr-1 saeg-1 unc-10 hif-1
mef-2 klu-2 ida-1 pde-4 unc-36 unc-18 F28C1.3 aexr-3 gar-1 unc-77 arrd-6 sipa-1 kin-2 F21D12.3 unc-7 dgk-5 kvs-3 cka-2 rab-3 unc-58 nep-11 R13H4.5 sue-1 frpr-18 bug-1
lec-3 frpr-9 gpcp-1 nhr-88 K02A6.3 lin-14 unc-80 T12A7.2 hda-4 hlh-30 shl-1 C34F6.10 unc-9 exp-2 dkf-2 F10E7.9 nrx-1 H01G02.3 tpa-1 ilcr-1 egl-10 unc-53 pdfr-1 seb-3 F20D6.8
pdf-1 mfsd-6 tyra-3 T07F12.4 nlp-8 lgc-50 F46G10.2 dmsr-8 frm-8 ckk-1 aat-5 olrn-1 unc-49 bam-2 pde-6 nlp-13 glb-25 shk-1 vhp-1 F28E10.1 daf-5 rskn-2 rbf-1 dop-2 VM106R.1

Set: metal ion binding (GO:0046872)
